# positive regulation of initiation of premeiotic DNA replication

Organism: Candida dubliniensis CD36
Source: Gene Ontology annotations
Aspect: biological process
Evidence codes: IEA electronic annotation

Any process that activates or increases the frequency, rate or extent of initiation of premeiotic DNA replication.

Genes annotated directly: acts upstream of or within, IEA (4):
MEC1, TEL1, CD36_21800, CDC28

Identifier: GO:1904514
Synonyms: positive regulation of premeiotic DNA replication initiation; up regulation of initiation of premeiotic DNA replication; up regulation of premeiotic DNA replication initiation; up-regulation of initiation of premeiotic DNA replication; up-regulation of premeiotic DNA replication initiation; upregulation of initiation of premeiotic DNA replication
Parent terms: is a positive regulation of nuclear cell cycle DNA replication; is a positive regulation of DNA-templated DNA replication initiation; is a regulation of initiation of premeiotic DNA replication; is a positive regulation of reproductive process
Regulates: positively regulates meiotic DNA replication initiation
